# R4stR

Organism: Caenorhabditis elegans
Source: Alliance of Genome Resources curated wild-type expression

Post-embryonic cell of pedigree V6R.pppapapp, male sensory rays, structural cell.

Genes expressed here (4):
- mab-7 (Protein male abnormal 7): (Nematoda Life Stage, in situ reporter) PMID:17959165
- ram-5 (ZP domain-containing protein): (Nematoda Life Stage, in situ reporter) PMID:10899109
- sin-3 (Paired amphipathic helix protein sin-3): (Nematoda Life Stage, in situ reporter) PMID:17506990
- unc-130 (Forkhead box protein unc-130): (Nematoda Life Stage, in situ reporter) PMID:11018016

Identifier: WBbt:0004025
Synonyms: V6R.pppapapp
Parent terms: is a post-embryonic cell; is a ray structural cell; part of ray 4 right
